Organism: Mus musculus
Source: miEAA, miRTarBase mature

microRNAs (7):
mmu-miR-142a-5p mmu-miR-149-5p mmu-miR-17-5p mmu-miR-340-5p mmu-miR-743a-3p mmu-miR-743b-3p mmu-miR-7b-5p

microRNA set: Nr1d2
